Organism: Canis lupus familiaris
Source: Gene Ontology annotations
Aspect: biological process
Evidence codes: IBA biological aspect of ancestor; IEA electronic annotation

Genes annotated directly (2):
- HSD17B10 (hydroxysteroid 17-beta dehydrogenase 10): involved in, IBA; IEA
- LOC119874618 (aldo-keto reductase family 1 member D1): involved in, IBA

Genes annotated directly: involved in, IEA (7):
CHST10, CYP19A1, DHRS9, HSD17B2, HSD17B4, HSD17B7, SRD5A2

Further genes annotated to more specific terms (2):
MED1, SRD5A1

GO term: androgen metabolic process
The chemical reactions and pathways involving androgens, C19 steroid hormones that can stimulate the development of male sexual characteristics.
Identifier: GO:0008209
Synonyms: androgen metabolism
Parent terms: is a steroid metabolic process; is a hormone metabolic process
Child terms with annotated genes: androgen biosynthetic process (4); androgen catabolic process (1)
